Organism: Sus scrofa
Source: Gene Ontology annotations
Aspect: biological process
Evidence codes: IEA electronic annotation

Genes annotated directly (2):
- LBP (lipopolysaccharide binding protein): involved in, IEA
- TLR9 (toll like receptor 9): involved in, IEA

Further genes annotated to more specific terms (4):
SCARB1, SSC5D, TLR4, TREM2

GO term: detection of molecule of bacterial origin
The series of events in which a stimulus from a molecule of bacterial origin is received and converted into a molecular signal.
Identifier: GO:0032490
Synonyms: detection of bacteria associated molecule; detection of bacterial associated molecule; detection of bacterium associated molecule
Parent terms: is a response to molecule of bacterial origin; is a detection of chemical stimulus; is a detection of external biotic stimulus
Child terms with annotated genes: detection of lipopolysaccharide (3); detection of peptidoglycan (1); detection of bacterial lipoprotein (1); detection of lipoteichoic acid (1)
